Compound: Isoquinoline 1,3-dione derivative 1
Species: Homo sapiens
Database: DGIdb

Targets (4):
- CDK6 (cyclin dependent kinase 6): TTD
- CDK1 (cyclin dependent kinase 1): TTD
- CDK2 (cyclin dependent kinase 2): TTD
- CDK4 (cyclin dependent kinase 4): TTD
